# C18orf54

Organism: Homo sapiens
Source: miEAA, miRTarBase mature

microRNAs (2):
hsa-miR-192-5p, hsa-miR-215-5p
